# VMRC-RCZ

Organism: Homo sapiens
Source: Harmonizome dataset Sanger Dependency Map Cancer Cell Line Proteomics
Set type: cell line
Association: gene-cell line associations by differential expression of genes across cell lines
Measurement: protein expression by mass spectrometry

cell line derived from Kidney Carcinoma Tumour (Cell Model Passports, SIDM00317)

Higher abundance (99):
- ACACA (acetyl-CoA carboxylase alpha)
- ADAM9 (ADAM metallopeptidase domain 9)
- AKR1B1 (aldo-keto reductase family 1 member B)
- ALCAM (activated leukocyte cell adhesion molecule)
- ANXA4 (annexin A4)
- ARFGAP3 (ARF GTPase activating protein 3)
- ARHGAP1 (Rho GTPase activating protein 1)
- ATF4 (activating transcription factor 4)
- ATF7IP (activating transcription factor 7 interacting protein)
- BET1 (Bet1 golgi vesicular membrane trafficking protein)
- C11orf68 (chromosome 11 open reading frame 68)
- C5orf15 (chromosome 5 open reading frame 15)
- CALU (calumenin)
- CCDC9 (coiled-coil domain containing 9)
- CHMP6 (charged multivesicular body protein 6)
- COLGALT1 (collagen beta(1-O)galactosyltransferase 1)
- COPB1 (coat protein complex I subunit beta 1)
- COPB2 (coat protein complex I subunit beta 2)
- COQ8B (coenzyme Q8B)
- CORO1C (coronin 1C)
- CRADD (CARD and death domain containing adaptor protein)
- CRYZ (crystallin zeta)
- CTSD (cathepsin D)
- CTSZ (cathepsin Z)
- DDB2 (damage specific DNA binding protein 2)
- DNAJB4 (DnaJ heat shock protein family (Hsp40) member B4)
- DNM2 (dynamin 2)
- DNM3 (dynamin 3)
- DUSP3 (dual specificity phosphatase 3)
- EHD4 (EH domain containing 4)
- EPB41L2 (erythrocyte membrane protein band 4.1 like 2)
- EPDR1 (ependymin related 1)
- EPS8L2 (EPS8 signaling adaptor L2)
- ESRP1 (epithelial splicing regulatory protein 1)
- FAM117B (family with sequence similarity 117 member B)
- GLG1 (golgi glycoprotein 1)
- GLS (glutaminase)
- GOLPH3 (golgi phosphoprotein 3)
- IGF2R (insulin like growth factor 2 receptor)
- IL18R1 (interleukin 18 receptor 1)
- IQGAP1 (IQ motif containing GTPase activating protein 1)
- IQGAP2 (IQ motif containing GTPase activating protein 2)
- KPNA4 (karyopherin subunit alpha 4)
- LDHAL6B (lactate dehydrogenase A like 6B)
- LOC105375686 (uncharacterized LOC105375686)
- LOXL2 (lysyl oxidase like 2)
- LPCAT1 (lysophosphatidylcholine acyltransferase 1)
- MACF1 (microtubule actin crosslinking factor 1)
- MAPK15 (mitogen-activated protein kinase 15)
- MET (MET proto-oncogene, receptor tyrosine kinase)
- MICAL2 (microtubule associated monooxygenase, calponin and LIM domain containing 2)
- MME (membrane metalloendopeptidase)
- MPP1 (MAGUK p55 scaffold protein 1)
- NMRK2 (nicotinamide riboside kinase 2)
- NNMT (nicotinamide N-methyltransferase)
- NOP53 (NOP53 ribosome biogenesis factor)
- PAWR (pro-apoptotic WT1 regulator)
- PAXBP1 (PAX3 and PAX7 binding protein 1)
- PCMT1 (protein-L-isoaspartate (D-aspartate) O-methyltransferase)
- PDXDC1 (pyridoxal dependent decarboxylase domain containing 1)
- PDXK (pyridoxal kinase)
- PEA15 (proliferation and apoptosis adaptor protein 15)
- PFKP (phosphofructokinase, platelet)
- PGM3 (phosphoglucomutase 3)
- PHLDB1 (pleckstrin homology like domain family B member 1)
- PHLDB2 (pleckstrin homology like domain family B member 2)
- PLA2G15 (phospholipase A2 group XV)
- PLEKHA2 (pleckstrin homology domain containing A2)
- PLOD2 (procollagen-lysine,2-oxoglutarate 5-dioxygenase 2)
- POFUT2 (protein O-fucosyltransferase 2)
- POLR1B (RNA polymerase I subunit B)
- PPME1 (protein phosphatase methylesterase 1)
- PRPS1 (phosphoribosyl pyrophosphate synthetase 1)
- RAC1 (Rac family small GTPase 1)
- RBPMS (RNA binding protein, mRNA processing factor)
- RDX (radixin)
- REXO2 (RNA exonuclease 2)
- RHEB (Ras homolog, mTORC1 binding)
- RIC8A (RIC8 guanine nucleotide exchange factor A)
- RNF220 (ring finger protein 220)
- SAR1A (secretion associated Ras related GTPase 1A)
- SBDS (SBDS ribosome maturation factor)
- SCAMP4 (secretory carrier membrane protein 4)
- SH3GL1 (SH3 domain containing GRB2 like 1, endophilin A2)
- SIRPA (signal regulatory protein alpha)
- SNX3 (sorting nexin 3)
- SNX9 (sorting nexin 9)
- TJP1 (tight junction protein 1)
- TRIO (trio Rho guanine nucleotide exchange factor)
- TRIP13 (thyroid hormone receptor interactor 13)
- UAP1 (UDP-N-acetylglucosamine pyrophosphorylase 1)
- UBA6 (ubiquitin like modifier activating enzyme 6)
- UBXN6 (UBX domain protein 6)
- USP9X (ubiquitin specific peptidase 9 X-linked)
- VPS26A (VPS26 retromer complex component A)
- VPS29 (VPS29 retromer complex component)
- VPS35 (VPS35 retromer complex component)
- YKT6 (YKT6 vesicular SNARE protein)
- ZNF346 (zinc finger protein 346)

Lower abundance (100):
- IFT25 (intraflagellar transport 25)
- CDK18 (cyclin dependent kinase 18)
- COX5B (cytochrome c oxidase subunit 5B)
- TMEM167A (transmembrane protein 167A)
- RBM19 (RNA binding motif protein 19)
- MEX3C (mex-3 RNA binding family member C)
- ERO1B (endoplasmic reticulum oxidoreductase 1 beta)
- DDA1 (DET1 and DDB1 associated 1)
- NOP58 (NOP58 ribonucleoprotein)
- HAX1 (HCLS1 associated protein X-1)
- WDR26 (WD repeat domain 26)
- SKP2 (S-phase kinase associated protein 2)
- MED29 (mediator complex subunit 29)
- TRMT1L (tRNA methyltransferase 1L)
- EPHX2 (epoxide hydrolase 2)
- PET100 (PET100 cytochrome c oxidase chaperone)
- ITM2C (integral membrane protein 2C)
- GTPBP4 (GTP binding protein 4)
- ABCC6 (ATP binding cassette subfamily C member 6)
- GIT2 (GIT ArfGAP 2)
- RBMXL1 (RBMX like 1)
- ADAR (adenosine deaminase RNA specific)
- HDAC1 (histone deacetylase 1)
- CDS1 (CDP-diacylglycerol synthase 1)
- ZNF512B (zinc finger protein 512B)
- PPP3CC (protein phosphatase 3 catalytic subunit gamma)
- SDAD1 (SDA1 domain containing 1)
- ELAC2 (elaC ribonuclease Z 2)
- MCFD2 (multiple coagulation factor deficiency 2, ER cargo receptor complex subunit)
- RRAGA (Ras related GTP binding A)
- ZC3H8 (zinc finger CCCH-type containing 8)
- NAA25 (N-alpha-acetyltransferase 25, NatB auxiliary subunit)
- LOC646626
- FILIP1L (filamin A interacting protein 1 like)
- GPATCH4 (G-patch domain containing 4 (gene/pseudogene))
- TTYH2 (tweety family member 2)
- PRMT5 (protein arginine methyltransferase 5)
- CBX8 (chromobox 8)
- FBL (fibrillarin rRNA 2'-O-methyltransferase)
- SAMD11 (sterile alpha motif domain containing 11)
- DOCK2 (dedicator of cytokinesis 2)
- HSCB (HscB mitochondrial iron-sulfur cluster cochaperone)
- TSR3 (TSR3 ribosome maturation factor)
- UFSP2 (UFM1 specific peptidase 2)
- CDC73 (cell division cycle 73)
- TMA7 (translation machinery associated 7 homolog)
- MFN1 (mitofusin 1)
- MRPS28 (mitochondrial ribosomal protein S28)
- NUCLEOLIN (nucleolin multifunctional protein)
- SETDB1 (SET domain bifurcated histone lysine methyltransferase 1)
- MRPL16 (mitochondrial ribosomal protein L16)
- MAEA (macrophage erythroblast attacher, E3 ubiquitin ligase)
- SLC4A2 (solute carrier family 4 member 2)
- TRMU (tRNA mitochondrial 2-thiouridylase)
- MYO19 (myosin XIX)
- DHX30 (DExH-box helicase 30)
- C1QBP (complement C1q binding protein)
- TECPR2 (tectonin beta-propeller repeat containing 2)
- COX6B1 (cytochrome c oxidase subunit 6B1)
- GNG5 (G protein subunit gamma 5)
- UBL3 (ubiquitin like 3)
- LRRC37A5P (leucine rich repeat containing 37 member A5, pseudogene)
- WTAP (WT1 associated protein)
- LOC105378759
- PNPT1 (polyribonucleotide nucleotidyltransferase 1)
- MTX3 (metaxin 3)
- AGL (amylo-alpha-1,6-glucosidase and 4-alpha-glucanotransferase)
- GLRX5 (glutaredoxin 5)
- ARRDC1 (arrestin domain containing 1)
- TIMM10B (translocase of inner mitochondrial membrane 10B)
- CENPM (centromere protein M)
- PRDX2 (peroxiredoxin 2)
- COXFA4 (cytochrome c oxidase associated subunit FA4)
- COA7 (cytochrome c oxidase assembly factor 7)
- TMEM115 (transmembrane protein 115)
- EZH2 (enhancer of zeste 2 polycomb repressive complex 2 subunit)
- MAOB (monoamine oxidase B)
- NHLRC3 (NHL repeat containing 3)
- CHPT1 (choline phosphotransferase 1)
- NHP2 (NHP2 ribonucleoprotein)
- SH2D4A (SH2 domain containing 4A)
- POLR1A (RNA polymerase I subunit A)
- HMG20B (high mobility group 20B)
- ALDH9A1 (aldehyde dehydrogenase 9 family member A1)
- BCL7A (BAF chromatin remodeling complex subunit BCL7A)
- PHF3 (PHD finger protein 3)
- BOP1 (BOP1 ribosomal biogenesis factor)
- PABPN1 (poly(A) binding protein nuclear 1)
- TTC5 (tetratricopeptide repeat domain 5)
- TOMM7 (translocase of outer mitochondrial membrane 7)
- LOC105375028 (uncharacterized LOC105375028)
- MAP1A (microtubule associated protein 1A)
- TOP1 (DNA topoisomerase I)
- GEMIN6 (gem nuclear organelle associated protein 6)
- MRPL32 (mitochondrial ribosomal protein L32)
- KRT14 (keratin 14)
- SUCLA2 (succinate-CoA ligase ADP-forming subunit beta)
- TTC28 (tetratricopeptide repeat domain 28)
- ATXN3 (ataxin 3)
- SLC67A1 (solute carrier family 67 member 1)

Link: https://cellmodelpassports.sanger.ac.uk/passports/SIDM00317
